Gene set: SMAD7-19796622
Species: Mus musculus
Database: Enrichr library ESCAPE
Study: PMID:19796622
Set type: gene sets from embryonic stem cell studies: binding targets, perturbation responses, interactions and screen hits
Resource: http://www.maayanlab.net/ESCAPE/

Up-regulated or higher (684):
Onecut1, Hesx1, Upk3b, Zic1, Ptpn13, Gprc5c, C2cd4a, Olig3, Gdpd2, BC037032, BC028528, Cnnm1, Mical2, Zfp68, Mobp, Spsb4, Eya1, Acp3, Nts, Casp1, Trim43b, Sag, Irx3, Acta1, LOC432488,
Gm266, Ak3, Grsf1, Dusp18, Tiam2, Pmp22, Rfpl4b, S100a14, Pknox2, Igf2os, Plbd1, Ephb1, 9430091E24Rik, Dll1, Aldh1a2, Rarb, Slc2a1, Vgll3, Pappa, Afap1, Pdzk1, Galnt18, Crb2, Lgi4, Otop1,
Sez6, Fam163a, Abcb11, Rgs16, Hgd, Ddah1, Flrt2, BC089491, Foxl2, A930025A13Rik, Pcdha3, Tff3, Myadml2, EG640613, Cwh43, Gprasp3, Tbx18, Ackr3, Crygf, Adrb1, Atoh1, Zbtb10, Lemd1, Prtg, Gm5142,
Plekhg1, Ddit4, Kcnip2, Cd5, Ccdc148, Tnfrsf1b, Saa2, Ryr2, Gm5606, Adh4, Nipal1, Kis2, Pappa2, Man2a1, ABP1, Cxcl17, Sult2b1, Ceacam10, Bhmt2, Hes5, Itih5, Tgfb2, Cd2, Emx2, Selenop,
Pabpn1l, 9130230L23Rik, Mt1, Tinagl1, Caskin1, Rnf133, Slc8b1, Ccn3, Dcaf12l1, Cpne5, Slc30a2, Nhlh1, Plaat5, Tnnt3, Tox3, Tmem213, Smim1, LOC433503, Dusp4, Nrk, Sox18, Usmg2, Sfmbt2, Dtx4, 9630015K15Rik,
Obox6, Glis3, 2810403G07Rik, Esr1, Glod5, Slc22a4, Pcp4l1, Cfap45, Slc38a3, Hmgn5, Plxnb3, Dmrt1, Pglyrp2, Cdh13, Scg3, Pgr15l, Or8g34, Slc6a14, Sp5, Gpat3, Mroh3, Tnfrsf19, Rcbtb2, Dmgdh, Foxd4,
Frmpd1, Srrm4os, Cmtm2b, Cep112, St8sia3, Prok1, Fndc5, Snai1, Asb4, Cpvl, Serinc5, Sesn3, Arhgef26, Or6d12, 4930546C10Rik, Stk32c, Ct45a, Kcnc1, Myo5b, Spic, Pak5, AY761184, 5730510P18Rik, Hbb-bh1, Rhox8,
Irak4, Cdh10, Glt28d2, Atxn1, 2900026A02Rik, Hmgb3, Ffar2, Chgb, Cnbd2, Tgfbr2, Mir124-2hg, Arhgap28, Gfra3, Btbd17, Ackr4, Pcdhga3, Ppm1e, Il33, Phc2, Pcdh12, Usp29, Tex26, Rnf112, Il1rl2, Tmem273,
Ube2l6, Srrm3, Rnf217, Rundc3a, Phf19, Bhmt, Flrt3, Tmt1b, Aqp7, Try5, Tprg1, Rdh8, Fzd1, Khdc3, Speer4b, Gad1, Tgfbi, Zp3, Spry3, Sash3, C2cd4c, 1810053B23Rik, Ppp1r14a, Cplx2, Fam169b,
Myoz1, Cartpt, Gm12866, Hnmt, Frem2, Aggf1, Onecut2, Tfap2c, Rhbdl3, Cdh20, Frk, Ankrd33b, Npr2, Hapstr2, Pclo, Magea9, Pdzph1, Hmga2, 1700109G15Rik, Gpr21, Prickle1, Muc16, Zyg11a, Igfbp5, Cpne6,
Rgs8, Esx1, Gfra1, 5730596B20Rik, Elapor1, Ttc28, Sltm, 1700016G22Rik, Or4m1, Crabp2, Doc2a, Or5d40, Fcmr, Cdc42ep2, Dnah2os, Dmrt3, Pou3f2, Tdpoz3, 5031425E22Rik, Rtn4rl1, Nlrp5, Il34, Defb42, Limch1, Fam13c,
9430088L24Rik, Ccdc70, Gm3716, Ppp1r16b, Rsph10b, Kcne1, Rilpl1, Slc25a20, Abcd2, Tec, St8sia1, Ttc7, Cnrip1, Ccdc172, Klk10, Serping1, Ror1, Mob3c, Il18, Zfp607b, Ctla2a, Pdzrn3, Trim61, Or13g1, Mvp,
Scg5, Tfap2a, Vmn1r-ps103, Cd86, Glra1, Tmem145, Atp6v1c2, Itgbl1, Slc1a2, Alpk3, Aox3, Zfp202, Lif, Gm11696, Neurog3, Fam131b, Eml1, 2410152P15Rik, Eln, Gprin1, Npy, Htr1d, Pax3, Gpr142, Ceacam1,
Fam236c, Cryba1, Dlx1as, Khsrp, Grifin, Prmt8, Rapgef5, Proc, Itgam, Emp1, D17Ertd165e, Alox12e, 1810007D17Rik, Sms, Hand2, Nova2, Arhgap42, Dchs1, B930001P03Rik, A930015D03Rik, Tnfaip6, Scn2b, Nkain4, Htr5b, 2310069B03Rik,
Crygc, Slc4a1, Fam221b, Nr2f1os, D630024D03Rik, Ttn, Slc35g2, Mtnr1b, Calml4, Scn9a, Cyp26a1, Adh7, Cplx3, 4930429F24Rik, Hrg, Mob3b, Plek, Irx4, Col24a1, Zeb1, Cyyr1, Ecscr, 4930556J24Rik, Cd24a, Cabyr,
Myot, Insm1, Slc22a1, Unc93b1, 1700024F20Rik, Dgki, B230325K18Rik, Fgfbp1, Amigo3, Ccdc33, Hoxd8, BC039632, Tgfbr3, Gm11523, Wnt7b, Cacna2d3, Xlr5a, Kcnh1, Celf3, Insc, Alcam, Rcan2, Rec114, 2310065F04Rik, Cuedc1,
Slc7a9, D7Zem2, 9230117E06Rik, Tcp11x2, Hs3st3b1, Lrrc15, Syt4, Tcim, Aff1, Clnk, Ramp2, Tdrd7, Cdhr2, Aoc3, S100a16, Fabp7, Dpp4, Cd109, C130089K02Rik, Smc2os, Brsk2, Id4, Txndc2, Dppa3, Adgrg6,
AU015836, Rtl1, 4932416J16Rik, Sp8, Dbhos, Stra6, Syndig1, Nrep, Saa3, Adra2a, Acsm1, 9530059O14Rik, Trim43a, Rbp1, Neurod1, Gal3st4, Wnt8a, Cdx2, Chdh, 9330162G02Rik, Pramel6, Parm1, Has3, Prrt3, Zswim5,
Gdap1, BC013712, Ppp1r1b, Cfap157, Lrrn3, Hspa12a, Pygl, Wnk3, Peg12, Cdkl1, Meis2, Vsir, Il10rb, Arsi, Gm5600, Kynu, Zfp641, Gm5533, Zim2, Cyp4f15, Gprc5a, Mmd2, Stra8, Setbp1, Vwa5b1,
S100a6, Zmat1, Slc16a9, Frrs1l, Flt1, Glipr2, Ebf2, Hoxa1, A130078K24Rik, Kitl, Meis1, H2bw2, Plcd1, Brpf3, Chrnb2, Csprs, Dnajc6, Mfng, 5830433I10Rik, Srpra, 5830411K21RIK, E330010L02Rik, Unkl, Tmem278, Ninl,
Rflnb, Gm15328, Acsbg2, Otud7a, Kdr, Cxcl1, Myog, Gm38414, Hrk, Bst1, Abcc12, Semp2l1, Pcdh19, Btla, Gpr20, Cst13, Ptgr1, Fgfbp3, Nkx2-4, Wnt5a, Gadd45g, Scn4b, Heg1, Ccl7, Zeb2,
Nrp2, Fgfr2, Naprt, Prr33, Cd7, Abhd15, G0s2, 9630013K17Rik, Or52e2, Fbp1, Synpo2l, Actg2, Spaca7, Slc27a6, Slc45a2, Helt, Kirrel1, Sox21, Ahsg, 4930528J11Rik, Lhx2, Man2c1os, BC024137, Efnb1, Stfa1,
Saxo1, Frat1, Gcm2, Lpar6, Prdm13, Hoxa3, Grid2, Tspan2os, Gjb3, Slco1a5, Cfap61, Kit, Lipf, Slc22a23, Sdc4, Klf17, Srrm4, LOC433082, Ccl2, Gpr137b-ps, Pcdh18, Smyd1, Crnde, Ppp1r9a, Lix1,
Aspa, Hipk2, Smpd3, Acp7, Mbp, 2610035D17Rik, Mogat2, Katnal2, Slit2, D730003K21Rik, Smad3, Ube2u, Spata22, St8sia5, Pcdhb21, Samd5, Aff3, Dmkn, Tmtc1, Flvcr2, Slc26a9, Nr2f1, Chst1, AI646023, Foxc1,
Ttc9b, Ccdc160, Fev, Sox17, 2210416O15Rik, Irx5, Slc15a2, Slc30a10, Sgcz, Plxna4, Dll4, Chrna4, Slc16a5, Tbx4, Irx2, Lrrc4, Gm11346, Dnah2, C1qtnf5, Tmod4, Angpt1, LOC631195, Col9a1, Or5p79, Ackr5,
Sgce, Eya2, Erich2, Peg10, Slc41a2, Fn3k, Ambra1, Ky, Mgat5b, Gucy2c, Slc39a5, Klk1b26, Akr1cl, Bhlhe22, Erich3, Adgrf5, CYPT8, Neurod5, Kcnh8, Cracd, Phactr1, Slc18a2, Ctsc, Ntng2, St6galnac2,
Pramel7, 4930432B10Rik, Prrt4, Bmper, 1700017G19Rik, Map2, Nr6a1, Lrrk2, Ccl17, Ankrd42, Agbl2, Zfp521, Alox15, Cyp2r1, Aqp3, Klk1b7-ps, Mt4, Znhit6, Ropn1l, Plpp3, Cav2, Olfml2a, Tmprss5, Shroom3, Ube2ql1,
Xpnpep2, D630045J12Rik, Upk3a, Gjb5, Rimbp2, Hip1, Mall, Ptn, 1700049E17Rik1

Down-regulated or lower (529):
1110032F04Rik, 1700001J03Rik, 1700011B04Rik, 1700013G24Rik, 1700030M09Rik, 1700110I01Rik, 1810062G17Rik, 2200001K16Rik, 2410124H12Rik, 2610528J11Rik, 2810049E08Rik, 4833447P13Rik, 4930405N21Rik, 4930412F09Rik, 4930414N08Rik, 4930422C21Rik, 4930429B21Rik, 4930430J02Rik, 4930515G16Rik, 4930568B11Rik, 4930578G10Rik, 4933412E12Rik, 5330439M10Rik, Grp, 5730414N17Rik,
6330409D20Rik, 6720467L15RIK, 9130008F23Rik, 9330133O14Rik, 9330159F19Rik, 9430041J12Rik, 9430069I07Rik, 9430078G10Rik, 9430099N05Rik, A330048O09Rik, A330075M08Rik, A430057M04Rik, A630012P03Rik, A630089N07Rik, A730006G06Rik, A730049H05Rik, A830035A12Rik, Aadac, Aadat, Loricrin, Abcb1b, Abcg2, Abhd2, Acoxl, Acp4,
Acsbg1, Actl10, Adam34, Adamts17, Adamts19, Adcy2, Adcy7, Adgre5, Adipoq, Adora1, Afap1l2, Agrp, AI661453, Airn, Akap11, Akr1c21, Akt3, Alas2, Aldh1b1, Aldoart2, Alkal1, Ankrd34a, Ankrd44, Ankrd61, Ankrd66,
Ap3b2, Apobec2, Arfgef3, Asprv1, AU018797, AU018829, Azgp1, B3galnt1, Basp1, BC016579, BC030343, BC061212, BC066135, BC080695, Bcar3, Bcl11a, Bcl11b, Bcl2l10, Bicdl2, Bmyc, C330004P14Rik, C87161, Cabp4, Cacna1g, Calcr,
Cpb2, Casp4, Casq2, Ccdc85a, Ccnd2, Ccne2, Ccser1, Cd163, Cd200r2, Cd46, Cd6, Cda, Cdc50b, Cdkn1c, Cds1, Cftr, Chchd2l2, Chst15, Cidea, Clca4a, Cldn34c1, Cldn7, Cnn1, Cnpy1, Cntd1,
Coch, Col18a1, Cpeb1, Cped1, Cplx4, Cpt1a, Crb3, Crct1, Cripto, Crispld1, Csf3r, Ctf2, Cthrc1, Ctsw, Ctxn3, Ctxnd2, Cxcl10, Cylc1, Cyp2a4, Cyp2d13, Cyp2u1, Cyp3a41b, Cytl1, D1Ertd75e, Dach1,
Dapl1, DBC1, Dclk3, Dcst1, Dct, Dennd2d, Dhh, Dio1, Disp3, Dleu7, Dmtn, Dppa5a, Drd1, Duoxa2, Dusp9, DUXBL, E330037M01Rik, EG546540, EG668730, En1, Hlf, Epha2, Erap1, Etohi7, Exoc3l2,
Faim2, Fam131c, Fam162b, Fam184b, Fam229a, Fam25a, Fcgbp, Fezf2, Ffar4, Fgf15, Fgf17, Fgf18, Fgf20, Fgf3, Fgf5, Fgg, Fgl2, Foxa1, Foxc2, Foxp4, Fpr2, Fxyd6, Fzd10, Gabrg1, Galnt17,
Galnt3, Garem2, Gbp2, Gbp2b, Gbp3, Gdf1, Gdf5, Gjb1, Gm10283, GM1643, GM257, Gm3336, Gm4567, Gm4856, Gm5468, Gm5891, Gm6189, Gm7244, GM787, GM7963, GM803, Gm867, Gm8850, Gm94, Gng8,
Gp5, Gpr171, Gpr6, Gpr84, Grik4, Gxylt2, H2-M3, Hapln1, Has1, Hck, Hecw1, Hepacam, Hmga2-ps1, Hopx, Hoxb13, Hoxb8, Hoxc11, Hoxc12, Hoxc13, Hrh3, Hsd11b2, Hspb3, Hyal3, Id1, Ifi204,
Ifi47, Ifih1, Igf2bp1, Igfbp2, Igkv4-69, Igsf3, Ihh, Ikzf2, Il10, Il10ra, Il15ra, Il17rd, Il27ra, Inhbb, Irf1, Irgm1, Irgm2, Itih6, Jph1, Kcnd2, Kcng3, Kcnk1, Kcnk12, Kcnma1, Khdc1c,
Kif1a, Kirrel2, Krt14, Krt16, Krt17, Krt42, Krtap4-13, Layn, Lce1i, Lcp2, Ldlrad4, Lefty1, Lefty2, Lgals6, Lgr6, Lim2, Lmo2, LOC433944, LOC545904, LOC628205, LOC634088, LOC665918, LOC675962, Lrg1, Lrig2,
Lrrc63, Lsamp, Lyl1, Mageb4, Magee2, Mal2, Map3k8, Marveld1, Marveld2, Marveld3, Matn3, Mcf2, Meltf, Miox, Mir670hg, Mir9-2hg, Misp3, Mkx, Mmp25, Mocos, Moxd1, Mrc2, Mroh2b, Ms4a18, Msantd5f1,
Msantd5f6, Msx1, Mtcl3, Mup20, Mup4, Mup8, Mx2, Myl10, Myo15a, Myo1f, Myo1g, Myom2, Naaa, Nanos3, Ncmap, Nfatc4, Nfkbia, Nipal2, Nkx1-1, Nkx2-9, Nmnat3, Nos1ap, Notch4, Nphs1, Nrcam,
Ntng1, Oas1c, Ocln, Ooep, Oog4, Or10a5, Or12e8, Or14a260, Or1n1, Or2y7, Or4d5, Or4k77, Or5b117, Or6c217, Or7e165, Or8b3, Or8b38, Or8k35, Or8s10, Ovol1, Panct2, Paqr5, Paqr8, Pax8, Pbp2,
Pcdh17, Pcnx2, Pcsk9, Pdlim3, Pdyn, Pdzd2, Phkg1, Pitx2, Pla1a, Plaat1, Platr26, Plxnc1, Pmepa1, Pof1b, Pogk, Ppm1j, Pramel17, Pramel31, Pramel39-ps, Pramel48, Prdm1, Prl2c3, Prm2, Prodh2, Prok2,
Prss22, Prss47, Psmb10, Psmb8, Psme2, Ptchd1, Ptchd4, Ptger4, Ptgir, Ptprj, Ptpru, Pycr2, Rab17, Rab19, Rab20, Rabgap1l, Rad50, Ralyl, Rasgef1a, Rasl2-9, Rassf2, Rassf6, Rbm24, Rexo2, Rhoc,
Ric3, Rims4, Rnf180, Rnf182, Rptn, Rsph4a, Rtl5, Rtp4, Runx1t1, Rxrg, Sack1f, Samd9l, Samsn1, Scml4, Sec14l4, Sema3a, Sgo2b, Sh2d1a, Shisa2, Shisa3, Shoc2, Skil, Slc1a1, Slc23a2, Slc23a3,
Slc28a2, Slc30a3, Slc38a5, Slc39a8, Slc40a1, Slc5a3, Slc5a8, Slc6a15, Slc7a7, Slco4c1, Slitrk3, Slitrk4, Smad7, Smg6, Smim5, Spaca1, Spaca6, Speer8-ps1, Spink5, Spmip7, Sprr2g, Spta1, Spz1, Sspo, Ssxb1,
Ssxb2, Steap2, Stox2, Stx3, Styk1, T, Tac2, Tac4, Tafa3, Tafa4, Tagap1, Tal1, Tapbp, TCRA-V8, Tdrd6, Terb1, Tesmin, Tgtp1, Timd2, Timm21, Timp4, Tlx3, Tmem229a, Tmem253, Tmem254,
Tmem54, Tmem63a, Tmem92, Tmprss11c, Trh, Trim12c, Trim30a, Trim36, Trim67, Trpt1, Ucma, Usp17lc, Vmn1r185, Vmn1r227, Vpreb3, Vrtn, Wnt3, Xaf1, Zfhx2, Zfp109, Zfp459, Zfp719, Zfp819, Zfp827, Zfp933,
Zfyve28, Zic2, Zic5, Zscan4c
